nuclear pore outer ring
Dictyostelium discoideum, Gene Ontology annotations

A subcomplex of the nuclear pore complex (NPC) that forms the outer rings of the core scaffold, a lattice-like structure that gives the NPC its shape and strength. In S. cerevisiae, the two outer rings each contain multiple copies of the following proteins: Nup133p, Nup120p, Nup145Cp, Nup85p, Nup84p, Seh1p, and Sec13p. In vertebrates, the two outer rings each contain multiple copies of the following proteins: Nup133, Nup160, Nup96, Nup75, Nup107, Seh1, Sec13, Nup43, Nup37, and ALADIN. Components are arranged in 8-fold symmetrical 'spokes' around the central transport channel. A single 'spoke', can be isolated and is sometimes referred to as the Nup84 complex (S. cerevisiae) or the Nup107-160 complex (vertebrates).

Identifier: GO:0031080
Synonyms: Nup107-120 complex; Nup107-160 complex; Nup84 complex
Parent terms: is a nuclear protein-containing complex; part of nuclear pore
Aspect: cellular component
Evidence codes: IBA biological aspect of ancestor; IDA direct assay

Genes annotated directly (6):
- DDB_G0277257 (hypothetical protein): part of, IBA
- nup107 (nucleoporin 107): located in, IDA PMID:35159217 | part of, IBA
- nup133 (nucleoporin 133): located in, IDA PMID:35159217 | part of, IBA
- nup43 (WD40 repeat-containing protein): part of, IBA
- nup85 (nucleoporin 85): located in, IDA PMID:35159217 | part of, IBA
- sec13 (WD40 repeat-containing protein): part of, IBA
